dehydrodolichyl diphosphate synthase complex
Bos taurus, Gene Ontology annotations

A protein complex which is capable of dehydrodolichyl diphosphate synthase activity.

Identifier: GO:1904423
Parent terms: is a polyprenyl diphosphate synthase complex
Aspect: cellular component
Evidence codes: IBA biological aspect of ancestor; IEA electronic annotation

Genes annotated directly (2):
- DHDDS (dehydrodolichyl diphosphate synthase subunit): part of, IBA
- NUS1 (NUS1 dehydrodolichyl diphosphate synthase subunit): part of, IEA; IBA
